Hoxa11 (homeobox A11)
Mus musculus, RegNetwork

Targets (8):
Alx4, Ctsl, Gmnn, Hmgxb3, Hr, Meis1, Polr2i, Zfp292
